SLC16A4 (Homo sapiens): relations recorded in curated interaction databases

SLC16A4 interacts with AKR1A1 (BioGRID) [PMID 33961781]; BSG (BioGRID) [PMID 10921872]; CD44 (BioGRID) [PMID 19176383]; DDX39A (BioGRID) [PMID 32393512]; ELAVL1 (BioGRID) [PMID 19322201]; PSCA (BioGRID) [PMID 32296183]; REEP2 (IntAct) [PMID 32296183]; TMEM237 (IntAct/BioGRID) [PMID 32296183].